female genitalia development
Canis lupus familiaris, Gene Ontology annotations

The process whose specific outcome is the progression of the female genitalia over time, from formation to the mature structure.

Identifier: GO:0030540
Synonyms: female genital development
Parent terms: is a genitalia development; part of female sex differentiation
Child terms with annotated genes: vagina development (1)
Aspect: biological process
Evidence codes: IEA electronic annotation

Genes annotated directly (2):
- NPR2 (natriuretic peptide receptor 2): involved in, IEA
- STRA6 (signaling receptor and transporter of retinol STRA6): involved in, IEA

Further genes annotated to more specific terms (1):
- LHX1 (LIM homeobox 1)
